Organism: Homo sapiens
Source: TransmiR v3, ChIP-seq

Level 1: binding at a predicted promoter (3):
- hsa-mir-3714
- hsa-mir-12136
- hsa-mir-8089

Transcription factor: ZNF202 (zinc finger protein 202)
